Disease: Flushing
Species: Homo sapiens
Database: Rat Genome Database disease ontology annotations
Description: A transient reddening of the face that may be due to fever, certain drugs, exertion, stress, or a disease process.
Identifier: DOID:9007763
Synonyms: Flushings
Parent terms: is a Signs and Symptoms
Evidence codes: EXP inferred from experiment; IAGP association of genotype and phenotype

Genes annotated directly (7):
- ALDH2 (aldehyde dehydrogenase 2 family member): EXP from CTD PMID:8903321
- ALPL (alkaline phosphatase, biomineralization associated): IAGP from ClinVar PMID:10332035
- HCAR2 (hydroxycarboxylic acid receptor 2): EXP from CTD PMID:16322797
- OXT (oxytocin/neurophysin I prepropeptide): EXP from CTD PMID:7080326
- PTGS1 (prostaglandin-endoperoxide synthase 1): EXP from CTD PMID:16322797
- TPSAB1 (tryptase alpha/beta 1): EXP from CTD PMID:27749843
- VIP (vasoactive intestinal peptide): EXP from CTD PMID:10233493
